Organism: Rattus norvegicus
Source: Alliance of Genome Resources disease annotations
Evidence codes: IEA electronic annotation

Associated genes (1):
- Fktn (fukutin): implicated via orthology, IEA based on FKTN (Hsa)

Disease: dilated cardiomyopathy 1B
A dilated cardiomyopathy that has material basis in variation in the chromosome region 9q13.
Identifier: DOID:0110443
Synonyms: CMD1B; CMPD1; familial dilated cardiomyopathy 1; familial hypokinetic dilated cardiomyopathy; FDC1
Parent terms: is a autosomal dominant disease; is a dilated cardiomyopathy
